Gene set: TG(20:3(5Z,8Z,11Z)/20:4(5Z,8Z,11Z,14Z)/20:4(5Z,8Z,11Z,14Z))
Species: Homo sapiens
Database: Harmonizome dataset HMDB Metabolites of Enzymes
Link: http://www.hmdb.ca/metabolites/HMDB51218
Set type: metabolite
Association: protein-metabolite associations by manual literature curation
Measurement: association by literature curation

Genes (34):
CPT1B, P4HB, LIPA, LIPF, CPT1A, PNLIP, PNPLA3, APOC3, PNPLA4, APOE, MTTP, PNLIPRP1, CPT2, APOB, MOGAT3, LPL, CETP, DGAT2, MGLL, APOA4, PLB1, MOGAT2, CES1, APOA5, DGAT1,
PNLIPRP2, SLC27A1, APOA1, CD36, LIPE, CEL, MOGAT1, LIPG, LIPC
